Set: PMC4580625-pone.0138726.s006.xlsx-Immune Molecular modules-JUNB Mod JUNB
Species: Homo sapiens
Database: Enrichr library Rummagene transcription factors
Study: PMC4580625
Set type: gene sets mined from supplementary tables of open-access papers
Resource: https://rummagene.com/

Genes (98):
ABHD5, AGO4, AHCTF1, AKIRIN1, ANKRD13A, AOC2, BEST1, CASC3, CASS4, CD46, CDK19, CEBPB, CFAP92, CFLAR, CHMP3, CPPED1, CPQ, CSNK1G2, CTBS, CYB5R4, DENND5A, DHX34, DUSP1, DYNC1LI1, ELL,
EPS15L1, ERF, ERGIC1, FAM174A, FBRS, FOXO4, GAB2, GAB4, GIT2, GLT1D1, H2AC18, H2AC19, H2AC20, HSDL2, IDS, IER2, JUNB, KDM6B, KIAA0232, LAMP2, LRP10, LRRC4, MAP2K4, MAP4K4, MBD6,
MEGF9, MSL1, NDE1, NEDD9, NUAK2, OSBPL2, PAIP2, PANX2, PBX2, PHF20L1, PNRC1, PPP4R1, PSME3, RAF1, RALBP1, RASSF3, REPS2, RGL2, RNF103-CHMP3, RPGR, RPS6KA5, SEC14L1, SLC45A4, SLC6A6, SOCS3,
SOD2, SP3, SPAG9, SRPK2, ST6GALNAC2, SUPT20H, TAX1BP1, TCP11L2, TMCC1, TMEM154, TMEM71, TREM1, UIMC1, USP32, USP4, USP6, VMP1, WAC, WDR26, WIPF2, XKR8, ZDHHC18, ZNF143
